L3MBTL4 (L3MBTL histone methyl-lysine binding protein 4)
Homo sapiens, ChEA3 tissue library, brain

Content: genes co-expressed with the factor in samples of this tissue

Co-expressed genes (300):
ZNF483 ANKRD36BP2 SLC8A1 TOGARAM1 SULT1B1 NEDD4 DYNLT3P1 LRRC7 MCF2L2 VPS13C PCDH9 LRP1B KPNA5 GABRA4 RP11-47I22.4 DNAH7 DST ARAP2 FTO CDKL5 ADGRB3 CPLANE1 WDPCP TBC1D8B MAP2
TMEM45A CSMD3 TMEM212 GRIA2 BLOC1S6 RYR2 ATP10B CFAP54 REPS2 NALCN GRM5 SCN1A DMD BTBD8 ANK2 SLC7A14 TTN EPHA6 TMEM182 SMG1P1 SYT16 SYNE1 CSRNP3 HERC1 CYSLTR1
DLG2 SAMD12 CACNB4 PEG3 AKAP11 AKT3 ASTN2 MYCBP2 GXYLT1P3 FAM241A DGKB APC RIMS2 WDR17 CACNA1E GRIN2B RP11-667F9.1 ABCA6 NTRK3 FAT3 FRK PURA SLC16A7 NRSN1 GUCY1A2
ADAM32 ASH1L RALGAPA1 C4orf50 ATXN1 RABGAP1L MRTFB KCNV1 UNC80 NDUFS1 DGKI RPAP2 KCNE4 HTN1 ATP9B IL1RAPL1 TAOK1 RYR3 CCDC125 PTPN4 NEGR1 ASB3 CSMD1 BLTP1 FUT9
PLCB1 RPS6KA5 KCNA4 CFLAR XAF1 PPP1R9A SLC4A10 NAPG WDFY3 RPL39P29 SLC2A13 SHISA9 NAV3 ATRNL1 ACOT11 ERC2 ATP13A4 EML2 FMN1 SLC25A16 NBEA TULP4 ARHGAP5 GRIA3 ATP8A1
ARHGAP20 CFAP69 SPTBN1 RAPGEF2 STXBP5 SLC38A6 KYNU NRXN1 VPS13D AP000769.1 KLRD1 MIPOL1 GLRA3 CTC-352P4.1 ANKS1B MYO9A PFKFB2 ZNF831 CCDC7 NF1 SGK3 KCTD16 DNAJB14 CAPS2 SCAI
HTR4 RIMS1 MCTP1 ATP8B4 TMOD2 CCDC144A GABRB1 MORC4 ERBB4 SLC1A2 UBR3 NFAT5 MACF1 AMY2B BRAF GPR155 ATM NXPE3 MYO5A NOS1 FAM228B STXBP5L ATP2B1 TTLL7 KIAA1328
SCN2A ADAMTSL3 GXYLT1P4 LPGAT1 SDCCAG8 FRMPD4 AKAP5 PAK3 ABCA5 STARD8 MAGI2 RP11-749H20.3 MIGA1 RANBP3L ARHGEF12 AJAP1 HECW2 SGIP1 TMEM132B MYLK3 PCDH15 PEX5L LMO3 KCNQ3 SORL1
HTN3 ZNF727 KCNMA1 GABRA2 DGKE MPV17L KCNN2 KMT2C LRRK2 ZNF638 SFT2D2 ZC3H11D AL023806.1 TMSB4XP6 DOCK4 RIMBP3 MAN1A2 KLHL24 FBXW7 LMBRD2 RGPD6 VCPIP1 FRRS1L SEPTIN7 CHD9
ASPA PPFIA2 LYST SMG1P3 ANKRD36 LRRTM2 PLEKHA1 CTC-575C13.4 AC004074.4 JAKMIP1 CLN5 MDGA2 CCDC88A DPP8 LONRF2 ZEB2 SORBS1 DNAH6 PRKACB PHC3 HACE1 ODF2L DMXL2 FSIP2 ABCC9
DOK6 KCNB1 GRIK2 ACVR1C SCN8A ABCA9 TIGD1 ARHGAP15 SLC24A2 SOD2 NXNL2 PDE4DIP B4GALNT2 PDE4D VPS13A ARHGAP26 GABRG1 PLPPR4 SHPRH DOCK9 GADL1 SMG1 OTOGL DGKH IQCJ
TMTC1 ERVW-1 PTPRT UBE3A ACTN2 CDH9 MAP3K5 CPEB3 CHL1 SLC9A7 TNIK OXR1 ROCK2 SYTL2 STEAP2 ZSCAN30 CTB-127M13.1 GRIN2A PCLO CADM2 ANKRD36C BMS1P1 TRAPPC3L ERICH3 KALRN
